Compound: AG1478
Species: Homo sapiens
Database: DGIdb

Targets (6):
- MAPK1 (mitogen-activated protein kinase 1): DTC
- EGFR (epidermal growth factor receptor): inhibitor; DTC, GuideToPharmacology
- HSD17B10 (hydroxysteroid 17-beta dehydrogenase 10): DTC
- CYP1A2 (cytochrome P450 family 1 subfamily A member 2): DTC
- ATAD5 (ATPase family AAA domain containing 5): DTC
- NFKB1 (nuclear factor kappa B subunit 1): DTC
